Organism: Homo sapiens
Source: ChEA3 tissue library, colon
Content: genes co-expressed with the factor in samples of this tissue

Co-expressed genes (300):
OR6C1, AC092162.2, AC243790.1, AC171558.1, OR4N1P, KRTAP19-3, UQCRHP4, CTD-2311B13.10, RP11-810K23.9, RP11-703I16.3, KRTAP20-2, OR6K6, MTATP6P16, LRRC63, RPL23AP76, RP4-657M3.2, SPACA1, KNOP1P3, ELK1P1, RP11-351E7.2, RP11-294C11.3, RP11-703I16.2, RP11-810K23.10, RP11-107P7.6, AP000705.6,
OTX2P1, RP11-278L15.3, FOXR2, OR5BN2P, RP11-810K23.7, SPRR2B, CCNJP1, IGLVIVOR22-1, SYT9, PPP6R2P1, STXBP1, TUBB8P4, MTND3P22, SSTR4, RP11-536C10.20, ATXN3L, MED15P1, GS1-594A7.5, RARRES2P9, NF1P4, NF1P7, OR8A2P, RP11-272G22.1, ADAM23, ABCB10P1,
CTC-235G5.2, LRATD2, CYP4F44P, RP11-59O2.1, RP4-593A12.1, NUP58P1, RP11-472F21.1, ENSA, RP11-265D19.7, RP11-424E7.5, DPY19L2P5, NXPH1, HMGN1P6, RP11-776A13.4, TARS2, VN1R70P, RP11-393I23.3, RP11-228G3.1, LOC102724560, UBE2V1P7, AC171558.3, ADCY1, KRTAP21-4P, CRYGGP, RP11-1292F20.1,
CTC-451A6.5, RP11-12D5.2, MAGEB6, ARL2BPP2, VN1R33P, DNAAF11P1, RP11-104D21.1, RP11-355I22.8, POLR3KP2, RP11-707E21.1, BARHL2, RP11-52M17.1, SMR3B, RP4-551E13.2, RP11-135M8__A.1, MTCYBP29, SDR42E1P1, RP13-395E19.2, TENM2, CTC-459F4.7, MTCO2P16, KCNH7, RP3-481A17.1, RP11-448K10.1, RP11-232D9.4,
RP11-397D21.1, USP17L14P, MED15P8, RP4-799G3.1, RIMS4, SPATA31A5, MED15P6, RP11-223J6.1, AC073415.2, VENTXP5, RP11-706C16.13, RP11-580J4.1, ANP32E, HOXC12, AC079112.1, RP11-651K21.1, HMGB3P8, RP11-73B8.3, CCT8L2, POLR3KP1, SPTLC1P3, RP11-483E23.4, OR3A4P, RP11-193H5.9, HPRT1P2,
RBM11, NIP7P2, ELOVL2, WIF1, IGLL4P, CTC-756D1.1, RP11-25P11.2, RP11-241F15.10, OR5B15P, KRT37, NTSR2, CLUHP5, MANSC4, RP11-541H12.1, CTD-3187F8.12, DUX4L18, GLP1R, EPHA8, MAGEA13P, RP11-475D10.5, FREM2, NDUFB1P2, HNF4GP1, RP11-693I21.1, RP11-688H10.1,
RP5-1050K3.3, OR7E90P, RP11-291H24.1, AP002530.2, RP11-1152B5.1, OR14C36, ELAVL2, TUBB8P5, RP11-578F21.13, COX7A2P1, PTMAP5, RP11-17M15.4, MTATP6P29, TUB, RP11-263C24.3, RP11-93O14.1, RP11-51L5.1, RP11-136I13.2, PPM1E, SLAIN1, RP11-414C16.1, VAX1, LIMS1, OR9G3P, HNRNPA1P10,
CTD-2319I12.3, DSPP, FAM90A17, BANF1P5, RP1-261G23.4, OR2L3, RP11-89C3.2, RP1-152L7.8, RP11-131M6.1, OR7E16P, RP11-166N6.1, FAM166AP5, LRRC34P2, H2AP, TRIM9, MRPL50P1, SNAP25, GSTM2P1, FOXG1, OR2L9P, ADAM30, RP11-745H7.1, DCAF13P2, KRTAP19-5, SERPINB8P1,
STK38L, USP9YP21, RP11-446P9.1, SIGLEC28P, CTAG2, HNRNPA1, CTD-2008P7.5, GAPDHP22, BAGE5, HCRTR2, RP11-370I10.4, RP11-403D15.1, LIX1, CH17-184J24.1, RP11-318K12.3, RP11-1281K21.9, FRMD7, SV2A, RPL7P1, FAM81A, C1orf105, TFAP2B, BNIP3P20, LA16C-60G3.8, SLC25A24P2,
COL26A1, PHGDH, RP1-85D24.3, NPVF, RP11-536C10.15, RP11-19N8.3, AC090498.1, RP11-258C19.4, AC003958.1, KRT41P, SCML2, GAPDHP53, AC018865.5, GS1-257G1.1, BCAR1P2, GPC4, CTBP2P3, RP11-536C10.5, RP11-231C14.8, CLGN, LRRN3, TMX4, DEFT1P2, PRKD3, LYPLA1P1,
SMIM9, PODXL2, NUDT11, KRT7, AC018696.1, RP5-944M2.4, DLX1, MAGEA6, OR5B1P, YWHAE, BSNDP2, MTCO3P39, RP11-822E23.4, NPIPA2, ELOVL4, SNRPBP1, RANP9, ATP11C, OR2V2, RP11-585F1.8, TMCC1P1, PHB1P13, GLDC, HERC2P11, GDF1,
POLR2KP1, SOX14, RP11-598O8.1, EIF1AXP1, HOXC11, RP11-548K12.3, NECTIN4, RP11-19N8.6, MAP7D2, DUSP5P2, SNX18P2, AC027124.2, OR5M6P, PLAAT1, RHOXF1P2, RP11-351O1.3, RNASE9, USP17L24, USP17L25, USP17L26, RP11-54D18.2, GPR78, HMGB3P15, ILDR2, RAB28P3

Transcription factor: HELT (helt bHLH transcription factor)
